Liver Male 20-29
Homo sapiens, Enrichr library GTEx Tissues V8 2023

Set type: genes expressed above or below average in a tissue or tissue sample
Resource: https://gtexportal.org/home/

Up-regulated or higher (100):
- ITIH2 (inter-alpha-trypsin inhibitor heavy chain 2)
- VTN (vitronectin)
- HPD (4-hydroxyphenylpyruvate dioxygenase)
- MASP2 (MBL associated serine protease 2)
- APOC1 (apolipoprotein C1)
- CTH (cystathionine gamma-lyase)
- RBP4 (retinol binding protein 4)
- C4BPA (complement component 4 binding protein alpha)
- APOA2 (apolipoprotein A2)
- GDF2 (growth differentiation factor 2)
- CYP4F11 (cytochrome P450 family 4 subfamily F member 11)
- A1BG (alpha-1-B glycoprotein)
- THPO (thrombopoietin)
- TF (transferrin)
- SERPINA2 (serpin family A member 2 (gene/pseudogene))
- HSD17B2 (hydroxysteroid 17-beta dehydrogenase 2)
- APOM (apolipoprotein M)
- HGD (homogentisate 1,2-dioxygenase)
- GCH1 (GTP cyclohydrolase 1)
- IGFALS (insulin like growth factor binding protein acid labile subunit)
- ITIH4 (inter-alpha-trypsin inhibitor heavy chain 4)
- CRYBA4 (crystallin beta A4)
- PON3 (paraoxonase 3)
- ALB (albumin)
- PRG4 (proteoglycan 4)
- AMBP (alpha-1-microglobulin/bikunin precursor)
- UGT1A3 (UDP glucuronosyltransferase family 1 member A3)
- APOC2 (apolipoprotein C2)
- SLC27A2 (solute carrier family 27 member 2)
- CES1 (carboxylesterase 1)
- CYP2E1 (cytochrome P450 family 2 subfamily E member 1)
- ASGR2 (asialoglycoprotein receptor 2)
- GALNT2 (polypeptide N-acetylgalactosaminyltransferase 2)
- CA5A (carbonic anhydrase 5A)
- SLC17A9 (solute carrier family 17 member 9)
- C4BPB (complement component 4 binding protein beta)
- DHODH (dihydroorotate dehydrogenase (quinone))
- CPN2 (carboxypeptidase N subunit 2)
- ASL (argininosuccinate lyase)
- GK (glycerol kinase)
- CPS1 (carbamoyl-phosphate synthase 1)
- SERPINA1 (serpin family A member 1)
- SERPINA10 (serpin family A member 10)
- HYOU1 (hypoxia up-regulated 1)
- KPNA7 (karyopherin subunit alpha 7)
- C8G (complement C8 gamma chain)
- KYNU (kynureninase)
- SLC5A6 (solute carrier family 5 member 6)
- AKR1C1 (aldo-keto reductase family 1 member C1)
- SERPINA3 (serpin family A member 3)
- FGG (fibrinogen gamma chain)
- C4A (complement C4A (Chido/Rodgers blood group))
- HPX (hemopexin)
- FCN2 (ficolin 2)
- IGFBP1 (insulin like growth factor binding protein 1)
- RPRD1B (regulation of nuclear pre-mRNA domain containing 1B)
- GRAMD4 (GRAM domain containing 4)
- FURIN (furin, paired basic amino acid cleaving enzyme)
- NPC1L1 (NPC1 like intracellular cholesterol transporter 1)
- C4B (complement C4B (Chido/Rodgers blood group))
- CFB (complement factor B)
- CRP (C-reactive protein)
- F2 (coagulation factor II, thrombin)
- NOTUM (notum, palmitoleoyl-protein carboxylesterase)
- ITIH1 (inter-alpha-trypsin inhibitor heavy chain 1)
- DNMT3L (DNA methyltransferase 3 like)
- LBP (lipopolysaccharide binding protein)
- LRG1 (leucine rich alpha-2-glycoprotein 1)
- SDS (serine dehydratase)
- APOB (apolipoprotein B)
- NAGS (N-acetylglutamate synthase)
- ORM1 (orosomucoid 1)
- SLC25A15 (solute carrier family 25 member 15)
- SDSL (serine dehydratase like)
- GC (GC vitamin D binding protein)
- CP (ceruloplasmin)
- APOH (apolipoprotein H)
- CREB3L3 (cAMP responsive element binding protein 3 like 3)
- HS3ST3B1 (heparan sulfate-glucosamine 3-sulfotransferase 3B1)
- ANKRD33 (ankyrin repeat domain 33)
- RND1 (Rho family GTPase 1)
- ASS1 (argininosuccinate synthase 1)
- EVA1A (eva-1 homolog A, regulator of programmed cell death)
- FGA (fibrinogen alpha chain)
- SLC13A5 (solute carrier family 13 member 5)
- ITIH3 (inter-alpha-trypsin inhibitor heavy chain 3)
- CLDN2 (claudin 2)
- IFNK (interferon kappa)
- CPN1 (carboxypeptidase N subunit 1)
- TRIM40 (tripartite motif containing 40)
- DCXR (dicarbonyl and L-xylulose reductase)
- AHSG (alpha 2-HS glycoprotein)
- OIT3 (oncoprotein induced transcript 3)
- FGB (fibrinogen beta chain)
- TTR (transthyretin)
- SLC35C1 (solute carrier family 35 member C1)
- MMP10 (matrix metallopeptidase 10)
- FGF19 (fibroblast growth factor 19)
- TMT1B (thiol methyltransferase 1B)
- PLGLB2 (plasminogen like B2)
